Gene list: Abnormal Epiphyseal Plate Morphology MP:0006395
Species: Mus musculus
Database: Enrichr library MGI Mammalian Phenotype Level 4 2024
Set type: genes associated with a phenotype
Resource: http://www.informatics.jax.org/

Genes (27):
- Smad3 (SMAD family member 3)
- Slc35a3 (solute carrier family 35 (UDP-N-acetylglucosamine (UDP-GlcNAc) transporter), member 3)
- Pax8 (paired box 8)
- Kat6b (K(lysine) acetyltransferase 6B)
- Chst11 (carbohydrate sulfotransferase 11)
- Gli2 (GLI-Kruppel family member GLI2)
- Col2a1 (collagen, type II, alpha 1)
- Fam20c (FAM20C, golgi associated secretory pathway kinase)
- Id4 (inhibitor of DNA binding 4)
- Mitf (melanogenesis associated transcription factor)
- Opa3 (optic atrophy 3)
- Ddr2 (discoidin domain receptor family, member 2)
- Mir140 (microRNA 140)
- Gusb (glucuronidase, beta)
- Gnptab (N-acetylglucosamine-1-phosphate transferase, alpha and beta subunits)
- Tshr (thyroid stimulating hormone receptor)
- Fgfr3 (fibroblast growth factor receptor 3)
- Postn (periostin, osteoblast specific factor)
- Rgs10 (regulator of G-protein signalling 10)
- Tnni2 (troponin I, skeletal, fast 2)
- Thrb (thyroid hormone receptor beta)
- Col11a1 (collagen, type XI, alpha 1)
- Col27a1 (collagen, type XXVII, alpha 1)
- Smpd3 (sphingomyelin phosphodiesterase 3, neutral)
- Clec3b (C-type lectin domain family 3, member b)
- Snx10 (sorting nexin 10)
- Mgp (matrix Gla protein)
